# Macrophage, Kidney, Renal Clear Cell Carcinoma

Organism: Homo sapiens
Source: CellMarker 2.0
Tissue: Kidney
Condition: Renal Clear Cell Carcinoma

Marker genes (5):
- APOE (apolipoprotein E): experiment (PMID 34019793)
- C1Q: experiment (PMID 34019793)
- CD163 (CD163 molecule): experiment (PMID 34019793)
- ITGAX (integrin subunit alpha X): reported as CD11C; experiment (PMID 34019793)
- TREM2 (triggering receptor expressed on myeloid cells 2): experiment (PMID 34019793)

Cell Ontology: CL:0000235
Papers: Single-cell protein activity analysis identifies recurrence-associated renal tumor macrophages. Cell 2021 (PMID 34019793)
